eukaryotic translation initiation factor 3 complex
Homo sapiens, Harmonizome dataset COMPARTMENTS Text-mining Protein Localization Evidence Scores

A complex of several polypeptides that plays at least two important roles in protein synthesis: First, eIF3 binds to the 40S ribosome and facilitates loading of the Met-tRNA/eIF2.GTP ternary complex to form the 43S preinitiation complex. Subsequently, eIF3 apparently assists eIF4 in recruiting mRNAs to the 43S complex. The eIF3 complex contains five conserved core subunits, and may contain several additional proteins; the non-core subunits are thought to mediate association of the complex with specific sets of mRNAs. (Gene Ontology, GO_0005852)

Set type: cellular component
Association: protein-cellular component associations from automated text-mining of biomedical literature
Measurement: association by text-mining

Genes (147):
EIF5, EIF4B, EIF4G1, EIF3H, EIF3F, EIF3CL, EIF3C, EIF3E, EIF3G, EIF1AY, EIF4E, EIF1AX, EIF2S2, EIF3M, PABPC1, EIF3L, PAIP1, EIF3K, EIF5B, CTIF, EIF5A, EIF2S1, UPF1, EEF2, MKNK1,
ABCE1, PSMD7, DCP1A, COPS5, PAIP2B, POLR2J, MIF4GD, IFIT2, LGTN, COPS7A, EIF4EBP1, IFIT1, TIA1, BZW2, RPS23, EIF3B, PAIP2, SLBP, EIF2B5, RPL24, NGDN, SPIC, RC3H2, GBP3, FBXO32,
DDX24, DDRGK1, DOHH, DDX19B, DHX29, RPS6, XRN1, IGF2BP1, PNRC2, RPS2, RPTOR, MTOR, PCBP2, CPEB4, ERI1, CPN1, DENR, PSMD14, RPS5, RPL13, RPL23A, PA2G4, GCDH, IFIT3, RNF139,
PSMD11, RPS3, RPS28, DAZAP2, ELF3, TRPS1, RPS26, EIF4H, DDX6, RHOBTB2, G3BP1, IFT54, SSB, POLR2G, EEF1B2, MAD2L1P1, EIF4G2, CSN1S1, EIF4A1, ARHGEF9, UBE2B, LAT, RING1, DHPS, PSMD4,
ATF5, TGFBR2, RASGRF1, EIF2AK4, LSM14A, RPS20, RPS9, MAD2L1, CDK19, BCAT2, TRIM27, XPOT, PURB, PRKN, TIAL1, UCHL3, UBE2A, PDE4B, IPO13, RPL7A, DAZ2, UPF2, DAZ1, RPS10, GTF2H4,
MX1, MAPK1, MYCL, EXT1, RRM2, TPP2, CSN2, YBX1, RPLP0, RPS8, RPS6KB1, XPO5, SEC23B, HDLBP, TSPO, DCP2, HPRT1, RPS15, DDX5, DCTN1, LSM1, ATL1
